Relations of Homo sapiens CALM3 in curated interaction databases, through Pathway Commons (part 2 of 2)

CALM3 interacts with MAX (BIND) [PMID 12808131]; MBIP (BioGRID) [PMID 15840729]; MBP (DIP) [PMID 22405011]; MCM2 (BioGRID) [PMID 25963833]; MCM3AP (BioGRID) [PMID 33961781]; MDH2 (BioGRID) [PMID 24981860]; MERTK (BioGRID) [PMID 35384245]; MET (BioGRID) [PMID 35384245]; METAP2 (BioGRID) [PMID 15840729]; MFHAS1 (IntAct/BioGRID) [PMID 29513927]; MGRN1 (BioGRID) [PMID 30230921]; MICU2 (BioGRID) [PMID 33961781]; MIF (BioGRID) [PMID 24981860]; MINK1 (HPRD) [PMID 15032605]; MIP (BioGRID/HPRD) [PMID 1790714, 2487274]; MITD1 (BioGRID) [PMID 35271311]; MORF4L1 (BioGRID) [PMID 15840729]; MOV10 (BioGRID) [PMID 22658674]; MPRIP (BioGRID) [PMID 35271311]; MRPL12 (BioGRID) [PMID 35271311]; MRPL20 (BioGRID/HPRD) [PMID 16169070]; MRPL53 (BioGRID) [PMID 35271311]; MRPS27 (BioGRID) [PMID 35271311]; MRPS34 (BioGRID) [PMID 35271311]; MST1R (BioGRID) [PMID 35384245].
CALM3 interacts with MTPAP (BioGRID) [PMID 33961781]; MUS81 (BioGRID) [PMID 33961781]; MUSK (BioGRID) [PMID 35384245]; MYBPC1 (BioGRID) [PMID 15840729]; MYC (BIND/BioGRID) [PMID 12808131, 21150319, 27926480, 35013218]; MYCBP2 (BioGRID) [PMID 15840729]; MYCN (BioGRID) [PMID 35013218]; MYF5 (HPRD) [PMID 10757985]; MYF6 (HPRD) [PMID 10757985]; MYH9 (BioGRID) [PMID 26496610]; MYL1 (BioGRID) [PMID 35271311]; MYL6 (BioGRID) [PMID 27173435, 35271311]; MYL6B (BioGRID) [PMID 27173435, 35271311]; MYLK (BioGRID/HPRD) [PMID 1519061, 7947686]; MYLK2 (IntAct/BioGRID) [PMID 18201104, 31980649]; MYLK3 (IntAct/BioGRID) [PMID 28514442, 33961781]; MYO10 (BioGRID/HPRD) [PMID 11278607]; MYO18A (BioGRID) [PMID 26496610, 35271311]; MYO19 (BioGRID) [PMID 33961781]; MYO1B (IntAct/BioGRID) [PMID 30021884, 35271311]; MYO1C (IntAct/BioGRID) [PMID 26496610, 30021884, 35271311]; MYO1D (BioGRID) [PMID 35271311]; MYO1E (BioGRID) [PMID 33961781, 35271311]; MYO3A (BioGRID) [PMID 33961781]; MYO5A (BioGRID) [PMID 30217970].
CALM3 interacts with MYO5B (BioGRID) [PMID 33961781, 35271311]; MYO5C (BioGRID) [PMID 35271311]; MYO6 (BioGRID/HPRD) [PMID 16169070, 35271311]; MYO7A (BioGRID/HPRD) [PMID 11171103]; MYO9B (BioGRID/HPRD) [PMID 9490638, 35271311]; MYOD1 (HPRD) [PMID 10757985]; MYOG (HPRD) [PMID 10757985]; NAA40 (BioGRID) [PMID 33916271]; NACA (BioGRID) [PMID 24981860]; NBR1 (BioGRID) [PMID 15840729]; NCAPD3 (BioGRID) [PMID 35271311]; NDUFAF2 (BioGRID) [PMID 35271311]; NEB (BioGRID) [PMID 15840729]; NEDD4 (BioGRID) [PMID 24981860]; NEFM (BioGRID) [PMID 35271311]; NET1 (BioGRID) [PMID 33961781]; NEUROD1 (HPRD) [PMID 10757985]; NEXN (BioGRID) [PMID 15840729]; NFATC2IP (BioGRID) [PMID 33961781]; NKX2-5 (BioGRID) [PMID 35140242]; NLRP7 (BioGRID) [PMID 33838681]; NOL7 (BioGRID) [PMID 15840729]; NOS2 (BioGRID) [PMID 19358819, 19737939, 22486744, 23438482]; NOS3 (BioGRID) [PMID 9115269, 11397791, 12574113, 19358819, 20705923, 22486744]; NOX5 (IntAct) [PMID 17346712].
CALM3 interacts with NRGN (BioGRID/HPRD) [PMID 10075657]; NSMF (IntAct/BioGRID) [PMID 32296183]; NSUN5 (BioGRID) [PMID 33961781]; NT5C2 (BioGRID) [PMID 15840729]; NT5C3A (BioGRID) [PMID 33961781]; NTRK2 (BioGRID) [PMID 35384245]; NTRK3 (BioGRID) [PMID 35384245]; NUDT9 (BioGRID) [PMID 33961781]; NUPR1 (BioGRID) [PMID 32780723]; NXF1 (BioGRID) [PMID 22658674]; OBSL1 (BioGRID) [PMID 33961781, 35271311]; OPALIN (BioGRID) [PMID 15840729]; OPRM1 (BioGRID/HPRD) [PMID 11457836]; OPTN (BioGRID) [PMID 15840729]; OR2C1 (BioGRID) [PMID 24981860]; ORAI1 (IntAct) [PMID 19706428]; OSBPL9 (BioGRID) [PMID 33961781]; OSTF1 (BioGRID) [PMID 33961781, 35271311]; OVOL2 (BioGRID) [PMID 35896951]; P2RY6 (IntAct) [PMID 30833792]; PALM2AKAP2 (BioGRID) [PMID 35271311]; PALS1 (BioGRID) [PMID 35271311]; PAM (BioGRID) [PMID 15840729]; PAN2 (BioGRID) [PMID 23398456]; PARK7 (BioGRID) [PMID 24981860].
CALM3 interacts with PCDH7 (BioGRID) [PMID 36762613]; PCK1 (BioGRID) [PMID 21726808]; PCNT (IntAct/BioGRID/HPRD) [PMID 10823944, 12221128, 33961781, 35271311, 35914814]; PCP4 (HPRD) [PMID 14551202]; PDCD4 (BioGRID) [PMID 35271311]; PDCD7 (BioGRID) [PMID 15840729]; PDE1A (BioGRID/HPRD) [PMID 12135876]; PDE4DIP (BioGRID) [PMID 33961781]; PDF (BioGRID) [PMID 33961781]; PDGFRA (BioGRID) [PMID 35384245]; PDGFRB (BioGRID) [PMID 35384245]; PDHA1 (IntAct/BioGRID) [PMID 29128334]; PDIA3 (BioGRID) [PMID 24981860]; PDIA4 (BioGRID) [PMID 24981860]; PDLIM7 (BioGRID) [PMID 26496610]; PEAK1 (BioGRID) [PMID 33961781, 35271311]; PEBP1 (BioGRID) [PMID 24981860]; PELP1 (BioGRID) [PMID 35271311]; PFN1 (BioGRID) [PMID 24981860]; PGAM1 (BioGRID) [PMID 24981860]; PGK1 (BioGRID) [PMID 24981860]; PHACTR4 (BioGRID) [PMID 15840729]; PHKA1 (BioGRID) [PMID 33961781, 35271311]; PHKA2 (BioGRID) [PMID 33961781, 35271311]; PHKB (BioGRID) [PMID 2853949, 33961781, 35271311].
CALM3 interacts with PHKG1 (HPRD) [PMID 2507540]; PHKG2 (BioGRID) [PMID 33961781, 35271311]; PHLDB2 (BioGRID) [PMID 35271311]; PIH1D1 (BioGRID) [PMID 28515276]; PIK3C3 (HPRD) [PMID 12925680]; PIK3CA (BioGRID) [PMID 27684187]; PIMREG (BioGRID) [PMID 33961781]; PINX1 (BioGRID) [PMID 17353931]; PLA2G6 (BioGRID) [PMID 11118454]; PLCB3 (HPRD) [PMID 12821674]; PLCD1 (HPRD) [PMID 15817490]; PLEKHA4 (BioGRID) [PMID 31091453]; PLEKHA5 (BioGRID) [PMID 33961781]; PLEKHG3 (BioGRID) [PMID 33961781, 35271311]; PLEKHH2 (BioGRID) [PMID 35271311]; PML (BioGRID) [PMID 33961781, 35271311]; PNN (BioGRID) [PMID 35271311]; POC5 (IntAct/BioGRID) [PMID 32296183]; POLB (BioGRID) [PMID 35271311]; POLR2B (BioGRID) [PMID 15840729]; POLRMT (BioGRID) [PMID 33961781]; PPEF1 (IntAct/BioGRID/HPRD) [PMID 12051765, 27880917]; PPEF2 (IntAct/BioGRID/HPRD) [PMID 12051765, 27880917]; PPIB (BioGRID) [PMID 24981860]; PPIL2 (BioGRID) [PMID 15840729].
CALM3 interacts with PPP1CB (BioGRID) [PMID 16512683, 26496610, 35271311]; PPP1R12A (BioGRID) [PMID 35271311]; PPP1R13L (HPRD) [PMID 16760425]; PPP1R9A (BioGRID) [PMID 35271311]; PPP1R9B (BioGRID) [PMID 35271311]; PPP3CA (BioGRID) [PMID 33961781, 35271311]; PPP3CB (BioGRID) [PMID 27880917, 33961781, 35271311]; PPP3CC (BioGRID) [PMID 33961781, 35271311]; PPP3R1 (BioGRID) [PMID 33961781, 35271311]; PRC1 (BioGRID) [PMID 31586073]; PRDX1 (BioGRID) [PMID 15840729]; PRDX3 (BioGRID) [PMID 24981860]; PRIM1 (BioGRID) [PMID 33961781]; PRKAR2A (BioGRID) [PMID 35271311]; PRKAR2B (BioGRID) [PMID 33961781]; PRKCSH (BioGRID) [PMID 24981860]; PRKD1 (IntAct/BioGRID) [PMID 31980649]; PRPF3 (BioGRID) [PMID 35271311]; PRSS55 (BioGRID) [PMID 16512683]; PSMC5 (BioGRID) [PMID 35271311]; PSMC6 (BioGRID) [PMID 35271311]; PSMD11 (BioGRID) [PMID 35271311]; PSMD12 (BioGRID) [PMID 15840729]; PSMD2 (BioGRID) [PMID 15840729]; PSMD7 (BioGRID) [PMID 35271311].
CALM3 interacts with PTAFR (BioGRID) [PMID 21988832]; PTEN (BioGRID) [PMID 26561776]; PTH2R (BIND/HPRD) [PMID 15670850]; PTMA (BioGRID) [PMID 24981860]; PTMS (BioGRID) [PMID 24981860]; PTPRA (BioGRID/HPRD) [PMID 10893241]; PUM3 (BioGRID) [PMID 15840729]; QSER1 (BioGRID) [PMID 33961781]; RAB10 (BioGRID) [PMID 16512683]; RAB3B (HPRD) [PMID 11741295]; RAB7A (BioGRID) [PMID 34432599]; RAC1 (IntAct/BioGRID) [PMID 27173435, 31871319, 31980649, 35271311]; RAC2 (BioGRID) [PMID 31871319]; RACGAP1 (BioGRID) [PMID 35271311]; RAD18 (BioGRID) [PMID 31076518]; RAD23B (BioGRID) [PMID 15840729]; RAF1 (IntAct/BioGRID) [PMID 11585916, 37045861]; RAI14 (BioGRID) [PMID 35271311]; RALA (BioGRID/HPRD) [PMID 9188503, 12034722, 15817490, 35271311]; RALB (BioGRID/HPRD) [PMID 12034722]; RANBP2 (BioGRID) [PMID 15840729]; RANBP9 (BioGRID) [PMID 35833506]; RASA1 (IntAct/BioGRID) [PMID 31980649]; RBM26 (BioGRID) [PMID 35271311]; RBM8A (BioGRID) [PMID 24981860].
CALM3 interacts with RC3H2 (BioGRID) [PMID 30209976]; RCAN1 (BioGRID) [PMID 35271311]; RCHY1 (BioGRID) [PMID 17568776]; RDH13 (BioGRID) [PMID 33961781]; RDX (BioGRID) [PMID 15840729]; REEP5 (BioGRID) [PMID 35271311]; REL (HPRD) [PMID 12556500]; RELA (HPRD) [PMID 12556500]; RESF1 (BioGRID) [PMID 33961781]; RGS10 (HPRD) [PMID 10747990]; RGS2 (HPRD) [PMID 10747990]; RGS4 (HPRD) [PMID 10747990]; RHOBTB2 (BioGRID) [PMID 31871319]; RHOD (BioGRID) [PMID 31871319]; RHOV (BioGRID) [PMID 31871319]; RIOK3 (BioGRID) [PMID 17353931]; RIT2 (BioGRID/HPRD) [PMID 8824319]; RNF2 (BioGRID) [PMID 24457600]; ROR1 (BioGRID) [PMID 35384245]; ROR2 (BioGRID) [PMID 35384245]; ROS1 (BioGRID) [PMID 35384245]; RPL10 (BioGRID) [PMID 35271311]; RPL13 (BioGRID) [PMID 35271311]; RPL13A (BioGRID) [PMID 15840729]; RPL22 (BioGRID) [PMID 15840729].
CALM3 interacts with RPL22L1 (BioGRID) [PMID 35271311]; RPL23 (BioGRID) [PMID 33961781]; RPL36 (BioGRID) [PMID 35271311]; RPRD1B (BioGRID) [PMID 24981860]; RPS10 (BioGRID) [PMID 35271311]; RPS14 (BioGRID) [PMID 15840729]; RPS15A (BioGRID) [PMID 15840729, 35271311]; RPS20 (BioGRID) [PMID 16512683, 35271311]; RPS27 (BioGRID) [PMID 35271311]; RPS27L (BioGRID) [PMID 35271311]; RPS28 (BioGRID) [PMID 24981860, 35271311]; RPS4X (BioGRID) [PMID 35271311]; RPS4Y1 (BioGRID) [PMID 15840729]; RPS7 (BioGRID) [PMID 35271311]; RPS8 (BioGRID) [PMID 15840729]; RPSA (BioGRID) [PMID 21988832]; RRAD (BioGRID/HPRD) [PMID 8810259, 9115241, 9677319]; RS1 (BioGRID) [PMID 19765263]; RUFY1 (BioGRID) [PMID 36282215]; RXRA (BioGRID) [PMID 27684187]; RYK (BioGRID) [PMID 35384245]; RYR1 (BioGRID/HPRD) [PMID 9405457, 11306590, 12509414, 18201104]; RYR2 (BioGRID) [PMID 23040497, 26164367]; S100B (BioGRID) [PMID 15840729]; SAMD1 (BioGRID) [PMID 33961781].
CALM3 interacts with SCAF11 (BioGRID) [PMID 33961781]; SCAPER (BioGRID) [PMID 15840729]; SCLT1 (BioGRID) [PMID 15840729, 26638075]; SCN1A (BioGRID) [PMID 21726526]; SCN4A (BIND/BioGRID) [PMID 15746172]; SCN5A (DIP/BioGRID) [PMID 11807557, 15746172, 16505387, 21167176, 22705208]; SCN9A (BIND) [PMID 12967988]; SCO1 (BioGRID) [PMID 35271311]; SCTR (BIND/HPRD) [PMID 15670850]; SDCBP (IntAct/BioGRID) [PMID 32296183]; SEC61A1 (BioGRID) [PMID 21102557]; SEC61B (BioGRID) [PMID 34887561]; SEPTIN9 (BioGRID) [PMID 30975701]; SET (BioGRID) [PMID 15840729]; SF3B1 (BioGRID) [PMID 15840729]; SFI1 (BioGRID) [PMID 33961781]; SGTA (BioGRID) [PMID 35543156]; SH2B1 (BioGRID) [PMID 33961781, 35271311]; SH3GL1 (BioGRID) [PMID 27093085]; SH3GL2 (BioGRID) [PMID 27093085]; SHB (BioGRID) [PMID 33961781]; SLC6A4 (BioGRID) [PMID 24107951]; SLC7A6 (BioGRID) [PMID 35271311]; SLC9A1 (BioGRID) [PMID 12626508, 12809501]; SLF2 (BioGRID) [PMID 15840729].
CALM3 interacts with SLIRP (BioGRID) [PMID 35271311]; SLTM (BioGRID) [PMID 15840729]; SLX1A (BioGRID) [PMID 19596235]; SLX1B (BioGRID) [PMID 19596235]; SMARCA4 (DIP) [PMID 19164553]; SMARCB1 (IntAct/DIP) [PMID 19164553, 30108113]; SMARCE1 (IntAct/DIP) [PMID 19164553]; SNCA (IntAct/BioGRID/HPRD) [PMID 12358748, 12610000, 18614564]; SNRNP70 (BioGRID) [PMID 29802200]; SNRPB2 (BioGRID) [PMID 15840729]; SNTA1 (HPRD) [PMID 9512352]; SNW1 (BioGRID) [PMID 33961781]; SNX6 (BioGRID) [PMID 15840729]; SOCS2 (BioGRID) [PMID 28883622]; SOD1 (BioGRID) [PMID 24981860]; SORL1 (IntAct) [PMID 32814053]; SOX9 (IntAct) [PMID 12810722]; SP1 (BioGRID) [PMID 22266860]; SPATA17 (IntAct/BioGRID) [PMID 32296183]; SPECC1 (BioGRID) [PMID 35271311]; SPECC1L (BioGRID) [PMID 35271311]; SPP1 (BioGRID) [PMID 22779921]; SPTAN1 (BioGRID) [PMID 35271311]; SPTBN1 (BioGRID) [PMID 35271311]; SQSTM1 (BioGRID) [PMID 15840729].
CALM3 interacts with SRC (BioGRID) [PMID 27012437]; SRGAP2 (BioGRID) [PMID 35271311]; SRP14 (BioGRID) [PMID 15840729]; SRSF10 (BioGRID) [PMID 34316707]; SRSF5 (BioGRID) [PMID 15840729]; STAG1 (BioGRID) [PMID 15840729]; STAT5B (BioGRID) [PMID 35140242]; STAU1 (BioGRID) [PMID 36232890]; STIM1 (IntAct) [PMID 18484746]; STIM2 (IntAct/BioGRID) [PMID 15840729, 18484746]; STK11 (BioGRID) [PMID 25640309]; STK38 (BioGRID) [PMID 9774336]; STK38L (IntAct) [PMID 30108113]; STMN1 (BioGRID) [PMID 24981860]; STOM (BioGRID) [PMID 27173435]; STRN (HPRD) [PMID 8769426]; STRN3 (HPRD) [PMID 10748158]; STRN4 (HPRD) [PMID 10748158]; STX4 (BioGRID) [PMID 35271311]; STX8 (BioGRID) [PMID 15840729]; STYK1 (BioGRID) [PMID 35384245]; SUMO2 (BioGRID) [PMID 24981860, 32786267]; SVIL (BioGRID) [PMID 12202484, 35271311]; SYDE1 (BioGRID) [PMID 35271311]; SYK (BioGRID) [PMID 3350007, 3472906].
CALM3 interacts with SYNE1 (BioGRID) [PMID 15840729]; SYNE2 (BioGRID) [PMID 15840729]; SYT1 (BioGRID/HPRD) [PMID 8901523]; TAF1 (BIND) [PMID 12808131]; TBC1D1 (IntAct/BioGRID) [PMID 32296183, 33961781, 35271311]; TBC1D4 (BioGRID) [PMID 27173435, 33961781, 35271311]; TBX3 (BioGRID) [PMID 27684187]; TCEAL8 (BioGRID) [PMID 33961781]; TCF3 (BioGRID/HPRD) [PMID 10757985]; TCF4 (BioGRID/HPRD) [PMID 10757985]; TEAD1 (BioGRID) [PMID 33961781]; TEK (BioGRID) [PMID 35384245]; TFAM (BioGRID) [PMID 35271311]; TFCP2 (BioGRID) [PMID 31501420]; TGM2 (BioGRID) [PMID 14985437]; THOP1 (IntAct/BioGRID) [PMID 19614740]; TIGD1 (BioGRID) [PMID 35271311]; TJP1 (BioGRID) [PMID 35271311]; TKT (BioGRID) [PMID 24981860]; TMPRSS2 (BioGRID) [PMID 34709727]; TNF (BioGRID) [PMID 27545878]; TNIP2 (BioGRID) [PMID 27609421]; TNNI2 (HPRD) [PMID 6847627]; TNNI3 (DIP) [PMID 20080536]; TOM1 (BioGRID) [PMID 35271311].
CALM3 interacts with TOM1L2 (BioGRID) [PMID 35271311]; TOP3B (BioGRID) [PMID 34709727]; TPI1 (BioGRID) [PMID 24981860]; TPM3 (BioGRID) [PMID 24981860]; TPM4 (BioGRID) [PMID 35831314]; TPP2 (BioGRID) [PMID 33961781]; TPT1 (BioGRID) [PMID 15840729]; TRDN (BioGRID) [PMID 15840729]; TRIM13 (BioGRID) [PMID 17314412]; TRIM24 (BioGRID) [PMID 24981860, 35271311]; TRIM33 (BioGRID) [PMID 24981860]; TRIM37 (BioGRID) [PMID 33194618]; TRIM54 (BioGRID) [PMID 25416956]; TRIM67 (BioGRID) [PMID 36215168]; TRPC3 (HPRD) [PMID 15104175]; TRPV1 (BioGRID/HPRD) [PMID 12808128]; TRPV4 (HPRD) [PMID 12724311]; TRPV6 (BioGRID/HPRD) [PMID 11248124]; TSC2 (BioGRID) [PMID 11811958, 15851513]; TTN (BioGRID/HPRD) [PMID 7607248, 11178895]; U2AF2 (BioGRID) [PMID 26641092]; UBC (BioGRID) [PMID 17550899, 34821552]; UBE2M (BioGRID) [PMID 28581483]; UBE2N (BioGRID) [PMID 27173435]; UBE3A (BioGRID) [PMID 16051665, 22645313, 26506232].
CALM3 interacts with UBE3B (BioGRID) [PMID 28003368, 33961781, 35271311]; UBE3C (BioGRID) [PMID 35271311]; UBN2 (BioGRID) [PMID 35271311]; UBR4 (BioGRID) [PMID 30111582, 35271311]; UBR5 (BioGRID) [PMID 17696464]; UCHL5 (BioGRID) [PMID 15840729]; UCN3 (BIND) [PMID 15670850]; UNC13B (BioGRID) [PMID 33961781, 35271311]; UNK (BioGRID) [PMID 25737280]; UQCRB (BioGRID) [PMID 27684187]; USP16 (BioGRID) [PMID 15840729]; USP20 (BioGRID) [PMID 19615732]; USP6 (BioGRID) [PMID 16127172]; UTRN (IntAct/BioGRID) [PMID 10767429]; VAMP2 (BioGRID) [PMID 22939629]; VAMP7 (BioGRID) [PMID 34821552]; VAPA (BioGRID) [PMID 35271311]; VIM (BioGRID) [PMID 35271311]; VIPR1 (BIND) [PMID 15670850]; VPS13A (BioGRID) [PMID 33961781, 35271311]; VPS13C (BioGRID) [PMID 33961781, 35271311]; VPS13D (BioGRID) [PMID 33961781]; WDR76 (BioGRID) [PMID 27248496, 31353912]; WFS1 (BioGRID) [PMID 33961781, 35271311]; WNK1 (BioGRID) [PMID 33961781].
CALM3 interacts with WWP2 (BioGRID) [PMID 31048545]; XRCC4 (BioGRID) [PMID 15840729]; XRN1 (BioGRID) [PMID 33961781]; YAF2 (BioGRID) [PMID 27684187]; YAP1 (BioGRID) [PMID 27684187, 31501420, 35271311]; YBX1 (BioGRID) [PMID 15840729]; YES1 (IntAct/BioGRID) [PMID 31980649]; YRDC (BioGRID) [PMID 33961781]; YWHAB (BioGRID) [PMID 24981860, 35271311]; YWHAE (BioGRID/HPRD) [PMID 10088721, 35271311]; YWHAG (BioGRID) [PMID 16512683]; YWHAQ (BioGRID) [PMID 15161933, 20618440]; YWHAZ (BioGRID) [PMID 35271311]; ZBED1 (BioGRID) [PMID 33961781]; ZBED4 (BioGRID) [PMID 33961781]; ZBTB24 (BioGRID) [PMID 15840729]; ZCCHC3 (BioGRID) [PMID 35271311]; ZKSCAN1 (BioGRID) [PMID 33961781]; ZNF280A (IntAct/BioGRID) [PMID 32296183]; ZNF451 (BioGRID) [PMID 33961781]; ZNF536 (BioGRID) [PMID 35271311]; ZRANB1 (BioGRID) [PMID 35944360].
CALM3 is in a complex with ATP2A2 (CORUM) [PMID 19671701]; BCL2 (CORUM) [PMID 15990872]; CABIN1 (CORUM) [PMID 15902271]; CALR (CORUM) [PMID 16522924]; CAMK2A (CORUM) [PMID 19671701]; EIF3L (CORUM) [PMID 16522924]; FKBP8 (CORUM) [PMID 15990872, 17379601]; H2AX (CORUM) [PMID 16522924]; H2BC26 (CORUM) [PMID 16522924]; H4C1 (CORUM) [PMID 16522924]; H4C11 (CORUM) [PMID 16522924]; H4C12 (CORUM) [PMID 16522924]; H4C13 (CORUM) [PMID 16522924]; H4C14 (CORUM) [PMID 16522924]; H4C15 (CORUM) [PMID 16522924]; H4C16 (CORUM) [PMID 16522924]; H4C2 (CORUM) [PMID 16522924]; H4C3 (CORUM) [PMID 16522924]; H4C4 (CORUM) [PMID 16522924]; H4C5 (CORUM) [PMID 16522924]; H4C6 (CORUM) [PMID 16522924]; H4C8 (CORUM) [PMID 16522924]; H4C9 (CORUM) [PMID 16522924]; HNRNPR (CORUM) [PMID 16522924]; HSP90AA1 (CORUM) [PMID 17379601].
CALM3 is in a complex with HSPA5 (CORUM) [PMID 16522924]; HTT (CORUM) [PMID 14985437]; KCNQ4 (CORUM) [PMID 26515070]; KPNA1 (CORUM) [PMID 19671701]; NPM1 (CORUM) [PMID 16522924]; PABPC1 (CORUM) [PMID 16522924]; PHKA1 (CORUM) [PMID 22964223]; PHKB (CORUM) [PMID 22964223]; PHKG1 (CORUM) [PMID 22964223]; SSB (CORUM) [PMID 16522924]; SSRP1 (CORUM) [PMID 16522924]; SUPT16H (CORUM) [PMID 16522924]; TGM2 (CORUM) [PMID 14985437]; YWHAQ (CORUM) [PMID 15902271].